COMPARTMENTS Curated 2025
Organism: Homo sapiens
Source: Enrichr
Each entry lists proteins located in a subcellular compartment.

9+2 NON-MOTILE CILIUM: GRXCR1, MKKS, STRC, CDC14A, DCDC2, KNCN
ACTIVIN RECEPTOR COMPLEX: ACVR1, ACVR1C, ACVR1B, TGFBR1, ACVR2B, ACVR2A
ALPHA DNA POLYMERASE:PRIMASE COMPLEX: POLA1, POLA2, PRIM2, PRIM1, MCM3
ALVEOLAR LAMELLAR BODY: SFTPB, ABCA3, SFTPC, NAPSA, TMEM63B, LAMP3, CTSH
ANNULATE LAMELLAE: XPO1, EIF5AL1, RANBP2, BICD2, TNPO3
AP-3 ADAPTOR COMPLEX: AP3M2, AP3S1, AP3D1, AP3B2, AP3B1, AP3S2, AP3M1
APICOLATERAL PLASMA MEMBRANE: CXADR, CLDN5, MTCL1, NEDD4, LNX1, ZG16B, SLC28A2
APOLIPOPROTEIN B MRNA EDITING ENZYME COMPLEX: APOBEC1, APOBEC3F, APOBEC3G, A1CF, RBM47
ARYL HYDROCARBON RECEPTOR COMPLEX: ARNT2, HSP90AB1, AHRR, MIA3, AHR, BMAL1, BMAL2
ASTROCYTE END-FOOT: HEPACAM, SLC2A13, ATP1B2, ADGRG1, CLCN2
ASYMMETRIC, GLUTAMATERGIC, EXCITATORY SYNAPSE: NLGN4X, NLGN3, NLGN4Y, NLGN1, SHISA6
ATG1/ULK1 KINASE COMPLEX: ATG101, SESN2, RB1CC1, SMCR8, ULK1, ATG13
ATG12-ATG5-ATG16 COMPLEX: ATG3, ATG16L2, ATG16L1, ATG5, ATG12
ATP-BINDING CASSETTE (ABC) TRANSPORTER COMPLEX: ABCA2, ABCG8, ABCD4, ABCB8, ABCB6, ABCG5
AXOLEMMA: CNTNAP2, MYO1D, MAPT, THY1, SPTBN1, ROBO2
B-WICH COMPLEX: MYO1E, MYBBP1A, DDX56, DEK, ERCC6, BAZ1B, SF3B1, SMARCA5
BASAL CORTEX: PHLDB2, PHLDB1, CLASP1, PRKD2, CLASP2
BASEMENT MEMBRANE COLLAGEN TRIMER: COL4A1, COL4A3, COL15A1, COL4A2, COL4A5, COL8A1, COL4A4, COL4A6
BBSOME: BBS2, BBS1, TTC8, BBIP1, BBS9, BBS7, BBS5, BBS4
BLEB: ANLN, P2RX7, PTPRC, PANX1, FHOD1, FMNL1, SDF4, TPM1
BORC COMPLEX: BORCS5, SNAPIN, BLOC1S1, BLOC1S2, KXD1, BORCS8, BORCS7, BORCS6
BOX C/D RNP COMPLEX: NOP58, FBLL1, SNU13, FBL, RRP9, NOP56
BRCA1-A COMPLEX: BABAM2, BABAM1, ABRAXAS1, UIMC1, BRCA1, BRCC3, MPND, BARD1
BRCA1-C COMPLEX: ARTN, BRCA1, RBBP8, MRE11, RAD50, BARD1
BRISC COMPLEX: BABAM2, BABAM1, ABRAXAS2, SHMT2, BRCC3, MPND
CALCINEURIN COMPLEX: PPP3CA, PPP3CB, PPP3R1, PPP3CC, PPP3R2
CALCITONIN FAMILY RECEPTOR COMPLEX: CALCR, CALCRL, RAMP3, RAMP1, RAMP2
CARDIAC MYOFIBRIL: DES, MYBPC3, MYL2, TNNT2, TNNI3
CBM COMPLEX: CARD10, CARD11, CARD9, BCL10, MALT1
CCR4-NOT CORE COMPLEX: CNOT7, CNOT8, CNOT1, CNOT2, CNOT3, CNOT9
CD95 DEATH-INDUCING SIGNALING COMPLEX: CASP8, FAF1, FASN, CASP10, FADD
CDC73/PAF1 COMPLEX: SKIC8, CTR9, LEO1, RTF1, PEX2, CDC73, PAF1
CENTRAL ELEMENT: SYCE3, SYCE2, SYCE1, SYCP1, TEX11, TEX12
CHECKPOINT CLAMP COMPLEX: RRAD, HUS1, HUS1B, RAD9A, RAD9B
CHLORIDE CHANNEL COMPLEX: CLCN7, GLRA3, OSTM1, GLRB, ANO6, BEST1, BEST2
CHROMOCENTER: MBD5, MBD6, SALL1, FMR1, TINF2, SOX30
CHROMOSOME PASSENGER COMPLEX: INCENP, AURKA, BIRC5, CDCA8, AURKC, AURKB
CHROMOSOME, CENTROMERIC CORE DOMAIN: H4C15, H2BC11, H2AC4, RCC2, CENPA
CIA COMPLEX: CIAO2A, CIAO2B, MMS19, CIAO3, CIAO1
CILIARY TRANSITION FIBER: CENPF, NIN, CEP164, FBF1, CEP83, SCLT1, CEP89
